# Lymphoma_Bohling08_64genes

Organism: Homo sapiens
Source: GeneSigDB
Tissue: Lymphoma
Study organism: Human
Platform: Custom cDNA Array
Source paper: PMID 17720243, Table1A1

Table 1A Genes up-regulated >1.5-fold in both NPM-ALK+ and TPM3-ALK+ ALCLs

Genes (58):
- AEBP1 (AE binding protein 1)
- AKAP12 (A-kinase anchoring protein 12)
- APOC2 (apolipoprotein C2)
- AQP3 (aquaporin 3 (Gill blood group))
- ARHGEF11 (Rho guanine nucleotide exchange factor 11)
- BCL10 (BCL10 immune signaling adaptor)
- BGN (biglycan)
- C2 (complement C2)
- CCND1 (cyclin D1)
- CD59 (CD59 molecule (CD59 blood group))
- CEACAM7 (CEA cell adhesion molecule 7)
- CEBPB (CCAAT enhancer binding protein beta)
- CHI3L1 (chitinase 3 like 1)
- CNN1 (calponin 1)
- COL1A2 (collagen type I alpha 2 chain)
- COL6A3 (collagen type VI alpha 3 chain)
- CST3 (cystatin C)
- CYFIP1 (cytoplasmic FMR1 interacting protein 1)
- EMC2 (ER membrane protein complex subunit 2)
- FCER1G (Fc epsilon receptor Ig)
- FCGR3A (Fc gamma receptor IIIa)
- FN1 (fibronectin 1)
- GLDC (glycine decarboxylase)
- GYG1 (glycogenin 1)
- GZMA (granzyme A)
- HABP4 (hyaluronan binding protein 4)
- HCK (HCK proto-oncogene, Src family tyrosine kinase)
- HMOX1 (heme oxygenase 1)
- IFI6 (interferon alpha inducible protein 6)
- IL15RA (interleukin 15 receptor subunit alpha)
- IL1R1 (interleukin 1 receptor type 1)
- IL1R2 (interleukin 1 receptor type 2)
- IL2RB (interleukin 2 receptor subunit beta)
- INHBA (inhibin subunit beta A)
- KDSR (3-ketodihydrosphingosine reductase)
- LAMA4 (laminin subunit alpha 4)
- LAPTM5 (lysosomal protein transmembrane 5)
- LTBR (lymphotoxin beta receptor)
- MGLL (monoglyceride lipase)
- MMP1 (matrix metallopeptidase 1)
- NAMPT (nicotinamide phosphoribosyltransferase)
- NBL1 (NBL1, DAN family BMP antagonist)
- NDEL1 (nudE neurodevelopment protein 1 like 1)
- NNMT (nicotinamide N-methyltransferase)
- ODC1 (ornithine decarboxylase 1)
- PAM (peptidylglycine alpha-amidating monooxygenase)
- PLAT (plasminogen activator, tissue type)
- PRL (prolactin)
- PROS1 (protein S)
- PSEN2 (presenilin 2)
- S100A11 (S100 calcium binding protein A11)
- SAT1 (spermidine/spermine N1-acetyltransferase 1)
- SELPLG (selectin P ligand)
- SFRP4 (secreted frizzled related protein 4)
- SLC39A6 (solute carrier family 39 member 6)
- TNC (tenascin C)
- TNFSF10 (TNF superfamily member 10)
- UAP1 (UDP-N-acetylglucosamine pyrophosphorylase 1)
